NEXN
Homo sapiens, Harmonizome dataset Pathway Commons Protein-Protein Interactions

nexilin (F actin binding protein). This gene encodes a filamentous actin-binding protein that may function in cell adhesion and migration. Mutations in this gene have been associated with dilated cardiomyopathy, also known as CMD1CC. Alternatively spliced transcript variants have been described.[provided by RefSeq, Feb 2010] (NCBI Entrez Gene Database, 91624)

Link: http://www.ncbi.nlm.nih.gov/gene/91624
Set type: interacting protein
Association: protein-protein associations from low-throughput or high-throughput protein-protein interaction data
Measurement: association by data aggregation

Genes (316):
RPS9, ANAPC4, PDCD6, AP2B1, AAR2, PABPC1, HNRNPA1, PRMT5, PPP1R9B, ARPC2, RPL17, ACTG1, RTN4RL2, SKP1, IPO7, SPECC1L, PLS3, GSN, MYH9, UBC, MYL6, SNRPD2, DST, SPRR2A, LMO7,
KIF24, ANAPC2, SSBP1, SMARCA5, SLC25A3, CFL1, ACTR3, TPM1, KRT17, RPS11, WDR1, HNRNPK, RPS28, RPL27, HNRNPF, DLST, EFTUD2, TUBB3, S100A6, SERPINH1, ANAPC7, TRIM29, RPL31, RCC2, GNAI2,
RPL3, EIF4A3, SRSF10, GSTM3, HSP90AB1, GPRC5A, GMFB, KRT7, HNRNPA2B1, AP2S1, RPS26, DHX9, LYN, NUCLEOLIN, NONO, FLNA, TUBB4B, ANXA2, ARPC3, SRP9, UACA, CDK17, RUVBL2, PAN2, HTRA1,
TUFM, TUBGCP6, EZR, BSG, EEF1G, GNAS, CAPZB, CDC27, CBLB, RPS3A, TUBG1, KRT8, LMNA, RPL24, IQGAP1, ARPC4, RPL18, HSPD1, FLOT1, PRDX1, ARPC1A, LRRFIP2, VAV3, SNRNP200, ACTN4,
RACGAP1, DYNLL1, PPIA, EEF1A1, PAWR, GNB1, HNRNPH2, DDX6, DUT, GNG12, CFL2, PPL, TUBB, MYO1C, MYO1A, FLII, PDLIM7, IMPDH2, RPL27A, MYO3B, PKM, ARF4, ANXA8, MPRIP, HSPA1L,
SKP2, ACTN1, ALPP, PPP1CB, TJP1, GSTM1, CAPZA2, CCNA2, PPP3CA, GRWD1, RPL21, AP2A1, RPL23, ANXA4, RPL12, CCNB2, HNRNPU, RPL36, H2AC19, CD59, WEE1, MYH10, VAV2, NELL1, SRP14,
CDC23, DAPK3, ATP5F1A, RPS15A, XRCC6, MYH14, CCM2L, CDK1, CDC25C, TUBA1B, FSCN1, PPP1R12A, NSUN2, RPL23A, PTBP1, UBB, RPL7, RPLP2, SPRR2E, GNB2, GSTP1, CORO1B, MISP, CA2, TYMP,
PHGDH, RPS3, LUZP1, LGALS1, H2BC9, IDE, RPS25, H4C6, DNAJA2, PKMYT1, SPTBN1, STOM, RRAS2, CPM, HSPA5, ESPL1, MYO6, LIMA1, RPS23, HNRNPH1, MZT2B, LGR4, RUVBL1, RPS5, SHC1,
PPP6R3, RPS13, FLNB, DBN1, SNRNP40, GDI2, GNAI3, RPS8, CBR1, ALDH18A1, ANAPC1, EEF2, ACTG2, UGDH, ACTC1, CTTN, PACSIN3, TAOK2, ACTR2, MYO1B, TMOD3, EIF4A1, MATR3, ITPR3, ILF3,
PPP1CA, RPS20, EPPK1, TUBGCP3, NPM1, SHMT2, SAFB2, DYNC1H1, H3C2, RPL35A, BCLAF1, CCNB1, SPTBN2, GNAI1, HADHB, ACTA1, RPL26, TUBGCP4, ATAD3A, HSPA8, TRIM69, HNRNPA1L2, PGK1, PCMT1, SCIN,
CDK5, LYPD3, SLC25A4, SPRR2B, TUBA4A, MYL12A, MAD1L1, RPL18A, SPECC1, SOS1, CPS1, ARPC5, KRT18, ABLIM1, CAMK2D, ANXA8L1, RPL4, RPS16, DDX39B, GRB2, PRPF8, TUBGCP5, CALM1, GNB4, HNRNPCL1,
PALM2AKAP2, TPM2, NEDD1, PTPN11, RPS18, RBBP7, ABLIM3, ANXA6, CKS1B, RAI14, PLEC, TUBGCP2, RPS14, CORO1C, SVIL, FOLR1, DLD, CDKN1B, EGFR, RPL30, AP2M1, FLOT2, CUL1, ABCG2, DSG2,
SPTAN1, PRKDC, SERPINB5, SMU1, CCNO, RBMX, HSPB1, FYN, RPL10, SYNPO, THRAP3, DDX5, CDKN1C, CKS2, LUC7L2, MYO18A
